# HINFP (histone H4 transcription factor)

Organism: Homo sapiens
Source: ChEA3 tissue library, retina
Content: genes co-expressed with the factor in samples of this tissue

Co-expressed genes (300):
ZNF26, TAMM41, RP11-111M22.2, ODF2L, TTC34, KPNA5, C2orf92, CEP43, MTO1, INTU, GABPB2, ZNF19, TSEN2, SULT1C5P, DELEC1, RPS6KA5, NXNL2, ZNF788P, SPATA6L, CCDC30, EFCAB3, C12orf60, B4GALNT2, LINC00680, SZT2,
AP002962.1, RDH16, PRDM7, F2RL3, CFAP251, CYB5R5, TCEANC2, HSPBAP1, SRD5A1, CECR7, ASB3, CCDC90B, ZNF480, ZNF445, LHFPL5, FAM241A, FRK, SEPTIN7P2, TPM3P9, TPCN2, NME7, KCNV1, SLC35E3, HLA-DQA1, KIAA1328,
SIGLEC8, FIRRM, MIPOL1, LRRC74B, CYB5R4, SPP2, CFAP69, AC008072.1, ADAM32, RP11-536C10.3, LILRB4, AC010980.2, PGBD2, RBM28, SUCLG2P4, SPN, ZNF562, ZDHHC15, HELB, DIPK2B, AP4S1, FAM228B, EFHC1, KIAA2012, ZBTB8B,
RP5-1198O20.5, IQCF3, FGF13, CYP46A1, RP11-749H20.3, ZNF471, HLA-L, ORC4, SLC22A25, RP11-9J18.1, PCDHA4, KLF8, CCDC125, SPINK9, ZKSCAN3, NEDD4, WHAMMP3, KLRD1, EPPIN, ZNF200, ERVW-1, ASTN2, TMEM45A, AC024560.3, HNRNPA1P54,
ZSCAN30, PACRGL, CHP2, TEX35, NBPF9, NOX5, USHBP1, RP11-646I6.3, IGFL2, FCRL3, FBXO15, MPV17L, CYP4A11, TPRXL, EFCAB5, ARHGAP15, C12orf76, C2orf81, REDIC1, TMEM236, FBXO24, ABCA9, ANXA13, RP11-307A17.2, RPAP2,
CPN2, NPAP1, INO80C, ZNF383, CA5A, TCAF2, PATE4, DHRS2, CAPS2, EFCAB12, BLOC1S6, CMSS1, WHAMMP2, RP11-402K9.1, COL28A1, MCM9, APELA, NFX1, ABO, WDPCP, LDHAL6CP, CCDC169, RP5-1063M23.3, GOLGA2P11, IGSF6,
TMEM213, LCLAT1, AKR1B15, FSIP2, ACSM2A, AC004980.9, RP11-386I23.1, RP11-226E21.4, XRCC2, XAF1, MTRFR, TLR10, HTN1, GOLGA2P5, IDO2, FOXL2NB, SLC1A6, FCRL5, ZNF556, TMC2, HYKK, ZNF37A, KYNU, GLB1L3, C5AR2,
NANOG, TPTE2P2, KATNAL2, STK31, HTR3B, SHISAL2A, GK5, PATE2, RP11-551L14.4, ASB4, ANKRD20A19P, RP11-568K15.1, PDE1B, CCDC83, APOL4, RP11-15J10.8, AC004076.7, CYP3A5, SMIM31, ALG11, CLLU1, POTEC, VPS13B, CYP4F8, SCIMP,
CAPS, SULT1B1, ADGRF1, CTC-281F24.3, KIR3DX1, IYD, CLEC2D, TNFRSF9, SLC18A1, GTF2IP20, CRYBB2P1, CCDC122, FMO5, ATP9B, TEX9, ZNF493, TBC1D8B, AMD1P4, NOS1, MYORG, TCF23, SLC2A5, ZNF774, FCAR, SACK1F,
TAC4, LMNTD1, CIBAR2, ZNF506, ANKLE1, RP11-10O17.1, REL, PUS7L, ZNF347, HTN3, GYG2P1, C15orf40, PLG, MYOM3, CTD-2311M21.2, OR7E94P, LIN28A, METTL6, ZNF37BP, LINC02898, TMEM212, TMEM182, TBC1D32, RP5-1000K24.2, CACNB4,
SLFN12L, ADAMTS4, ACBD7, AC073065.3, CSTPP1, INKA2, CFAP54, MORC4, SIDT1, ZNF429, CCDC144A, CLEC4E, LCN15, IGFL4, CRACR2A, ZNF442, GRAMD4P3, ZC3H11D, HOXB13, RP11-169L17.3, DYNAP, AL138479.3, RP11-47I22.4, RP13-726E6.2, SFXN2,
KCNMB1, PPP5D1P, TAF8, CHST12, TMEM116, PCDHB1, C8orf34, GADL1, ACSM2B, TPH2, CATSPERB, AC007040.11, RP11-455G16.1, MYLK3, LINS1, OPRM1, SLC27A5, MTCYBP14, RP11-286N22.8, SKINT1L, PNLIPRP1, CFLAR, ALOX12P2, SFT2D2, OR4A14P
